# negative regulation of toll-like receptor 3 signaling pathway

Organism: Gallus gallus
Source: Gene Ontology annotations
Aspect: biological process
Evidence codes: IEA electronic annotation

Any process that stops, prevents, or reduces the frequency, rate, or extent of toll-like receptor 3 signaling pathway.

Genes annotated directly (3):
- UBQLN1 (ubiquilin 1): involved in, IEA
- RNF170 (ring finger protein 170): involved in, IEA
- TNFAIP3 (TNF alpha induced protein 3): involved in, IEA

Identifier: GO:0034140
Synonyms: negative regulation of TLR3 signaling pathway; negative regulation of toll-like receptor 3 signalling pathway
Parent terms: is a regulation of toll-like receptor 3 signaling pathway; is a negative regulation of cytoplasmic pattern recognition receptor signaling pathway
Regulates: negatively regulates toll-like receptor 3 signaling pathway
